Organism: Homo sapiens
Source: Harmonizome dataset HMDB Metabolites of Enzymes
Set type: metabolite
Association: protein-metabolite associations by manual literature curation
Measurement: association by literature curation

Genes (34):
- APOE (apolipoprotein E)
- CPT1B (carnitine palmitoyltransferase 1B)
- LIPG (lipase G, endothelial type)
- DGAT1 (diacylglycerol O-acyltransferase 1)
- SLC27A1 (solute carrier family 27 member 1)
- CETP (cholesteryl ester transfer protein)
- CD36 (CD36 molecule (CD36 blood group))
- LPL (lipoprotein lipase)
- P4HB (prolyl 4-hydroxylase subunit beta)
- MOGAT2 (monoacylglycerol O-acyltransferase 2)
- MOGAT1 (monoacylglycerol O-acyltransferase 1)
- CES1 (carboxylesterase 1)
- PNPLA3 (patatin like domain 3, 1-acylglycerol-3-phosphate O-acyltransferase)
- MOGAT3 (monoacylglycerol O-acyltransferase 3)
- APOA1 (apolipoprotein A1)
- PNLIPRP1 (pancreatic lipase related protein 1)
- MGLL (monoglyceride lipase)
- CPT1A (carnitine palmitoyltransferase 1A)
- APOA5 (apolipoprotein A5)
- MTTP (microsomal triglyceride transfer protein)
- LIPC (lipase C, hepatic type)
- PNLIPRP2 (pancreatic lipase related protein 2 (gene/pseudogene))
- PNLIP (pancreatic lipase)
- LIPE (lipase E, hormone sensitive type)
- APOC3 (apolipoprotein C3)
- PNPLA4 (patatin like domain 4, phospholipase and triacylglycerol lipase)
- LIPF (lipase F, gastric type)
- CPT2 (carnitine palmitoyltransferase 2)
- APOB (apolipoprotein B)
- CEL (carboxyl ester lipase)
- PLB1 (phospholipase B1)
- LIPA (lipase A, lysosomal acid type)
- APOA4 (apolipoprotein A4)
- DGAT2 (diacylglycerol O-acyltransferase 2)

Gene list: TG(24:1(15Z)/22:5(4Z,7Z,10Z,13Z,16Z)/20:2n6)
Link: http://www.hmdb.ca/metabolites/HMDB52272
